Organism: Homo sapiens
Source: Enrichr library PheWeb 2019
Set type: genes mapped to variants associated with a trait
Resource: http://pheweb.sph.umich.edu/

Genes (14):
- BRINP3 (BMP/retinoic acid inducible neural specific 3)
- COL22A1 (collagen type XXII alpha 1 chain)
- ENSG00000169084
- FRMD4A (FERM domain containing 4A)
- GRID2 (glutamate ionotropic receptor delta type subunit 2)
- NELL1 (neural EGFL like 1)
- PPP3CC (protein phosphatase 3 catalytic subunit gamma)
- RGS18 (regulator of G protein signaling 18)
- RPS6KA2 (ribosomal protein S6 kinase A2)
- SAMD4A (sterile alpha motif domain containing 4A)
- SEMA5A (semaphorin 5A)
- VAPA (VAMP associated protein A)
- ZMAT4 (zinc finger matrin-type 4)
- ZNF608 (zinc finger protein 608)

Gene set: Sacroiliitis NEC
